Cell type: Plasma cell, Bile duct, Cholangiocarcinoma
Species: Homo sapiens
Database: CellMarker 2.0
Cell Ontology: CL:0000786
Papers: PNOC Expressed by B Cells in Cholangiocarcinoma Was Survival Related and LAIR2 Could Be a T Cell Exhaustion Biomarker in Tumor Microenvironment: Characterization of Immune Microenvironment Combining Single-Cell and Bulk Sequencing Technology. Frontiers in immunology 2021 (PMID 33841428)
Tissue: Bile duct
Condition: Cholangiocarcinoma

Marker genes (6):
- CD9 (CD9 molecule): experiment (PMID 33841428)
- RNA_PNOC: experiment (PMID 33841428)
- CD27 (CD27 molecule): experiment (PMID 33841428)
- FCRL5 (Fc receptor like 5): experiment (PMID 33841428)
- CD79A (CD79a molecule): experiment (PMID 33841428)
- CD38 (CD38 molecule): experiment (PMID 33841428)
